retina
Drosophila melanogaster, FlyEnrichr library Anatomy GeneRIF Predicted zscore

Set type: genes predicted for the term from their co-expression with genes already linked to it

Genes (9):
noc, Eph, Inx2, ed, emc, drl, AGO1, numb, shg
